Phenotype: abnormal lens fiber cell mass
Species: Xenopus laevis
Database: Xenbase phenotype annotations
Description: Abnormality of lens fiber cell mass.
Identifier: XPO:0101478
Synonyms: abnormality of lens fiber cell mass

Genes whose perturbation gives this phenotype (2):
- gja8.S (gap junction protein alpha 8 S homeolog): CRISPR PMID:31872467
- gja8.L (gap junction protein alpha 8 L homeolog): CRISPR PMID:31872467
